Organism: Homo sapiens
Source: Gene Ontology annotations
Aspect: biological process
Evidence codes: IBA biological aspect of ancestor; IDA direct assay; IEA electronic annotation

Genes annotated directly (4):
- CYP26A1 (cytochrome P450 family 26 subfamily A member 1): involved in, IDA PMID:10823918; IBA; IEA
- CYP26B1 (cytochrome P450 family 26 subfamily B member 1): involved in, IDA PMID:10823918; IBA; IEA
- CYP2W1 (cytochrome P450 family 2 subfamily W member 1): involved in, IDA PMID:26936974
- CYP26C1 (cytochrome P450 family 26 subfamily C member 1): involved in, IDA PMID:14532297; IBA; IEA

GO term: retinoic acid catabolic process
The chemical reactions and pathways resulting in the breakdown of retinoic acid, one of the three components that makes up vitamin A.
Identifier: GO:0034653
Synonyms: retinoic acid breakdown; retinoic acid catabolism; retinoic acid degradation; vitamin A1 acid catabolic process
Parent terms: is a diterpenoid catabolic process; is a fat-soluble vitamin catabolic process; is a retinoic acid metabolic process; is a monocarboxylic acid catabolic process
